# vesicle tethering complex

Organism: Homo sapiens
Source: Gene Ontology annotations
Aspect: cellular component
Evidence codes: IEA electronic annotation; IPI physical interaction

Any protein complex that plays a role in vesicle tethering.

Genes annotated directly (2):
- VIPAS39 (VPS33B interacting protein, apical-basolateral polarity regulator, spe-39 homolog): part of, IPI PMID:23918659; IEA
- VPS33B (VPS33B late endosome and lysosome associated): part of, IPI PMID:23918659

Genes annotated directly: part of, IEA (5):
- CPLX2 (complexin 2)
- STXBP1 (syntaxin binding protein 1)
- SYT1 (synaptotagmin 1)
- VPS11 (VPS11 core subunit of CORVET and HOPS complexes)
- VPS16 (VPS16 core subunit of CORVET and HOPS complexes)

Further genes annotated to more specific terms (63):
- AKTIP (AKT interacting protein)
- CDC42 (cell division cycle 42)
- COG1 (component of oligomeric golgi complex 1)
- COG2 (component of oligomeric golgi complex 2)
- COG3 (component of oligomeric golgi complex 3)
- COG4 (component of oligomeric golgi complex 4)
- COG5 (component of oligomeric golgi complex 5)
- COG6 (component of oligomeric golgi complex 6)
- COG7 (component of oligomeric golgi complex 7)
- COG8 (component of oligomeric golgi complex 8)
- EIPR1 (EARP complex and GARP complex interacting protein 1)
- EXOC1 (exocyst complex component 1)
- EXOC2 (exocyst complex component 2)
- EXOC3 (exocyst complex component 3)
- EXOC3L1 (exocyst complex component 3 like 1)
- EXOC3L2 (exocyst complex component 3 like 2)
- EXOC3L4 (exocyst complex component 3 like 4)
- EXOC4 (exocyst complex component 4)
- EXOC5 (exocyst complex component 5)
- EXOC6 (exocyst complex component 6)
- EXOC6B (exocyst complex component 6B)
- EXOC7 (exocyst complex component 7)
- EXOC8 (exocyst complex component 8)
- HOOK1 (hook microtubule tethering protein 1)
- HOOK2 (hook microtubule tethering protein 2)
- HOOK3 (hook microtubule tethering protein 3)
- MYRIP (myosin VIIA and Rab interacting protein)
- NBAS (NBAS subunit of NRZ tethering complex)
- RAB10 (RAB10, member RAS oncogene family)
- RINT1 (RAD50 interactor 1)
- SH3BP1 (SH3 domain binding protein 1)
- STX17 (syntaxin 17)
- TGFBRAP1 (transforming growth factor beta receptor associated protein 1)
- TMEM115 (transmembrane protein 115)
- TNFAIP2 (TNF alpha induced protein 2)
- TRAPPC1 (trafficking protein particle complex subunit 1)
- TRAPPC10 (trafficking protein particle complex subunit 10)
- TRAPPC11 (trafficking protein particle complex subunit 11)
- TRAPPC12 (trafficking protein particle complex subunit 12)
- TRAPPC13 (trafficking protein particle complex subunit 13)
- TRAPPC14 (trafficking protein particle complex subunit 14)
- TRAPPC2 (trafficking protein particle complex subunit 2)
- TRAPPC2B (trafficking protein particle complex subunit 2B)
- TRAPPC2L (trafficking protein particle complex subunit 2L)
- TRAPPC3 (trafficking protein particle complex subunit 3)
- TRAPPC3L (trafficking protein particle complex subunit 3L)
- TRAPPC4 (trafficking protein particle complex subunit 4)
- TRAPPC5 (trafficking protein particle complex subunit 5)
- TRAPPC6A (trafficking protein particle complex subunit 6A)
- TRAPPC6B (trafficking protein particle complex subunit 6B)
- TRAPPC8 (trafficking protein particle complex subunit 8)
- TRAPPC9 (trafficking protein particle complex subunit 9)
- VPS18 (VPS18 core subunit of CORVET and HOPS complexes)
- VPS33A (VPS33A core subunit of CORVET and HOPS complexes)
- VPS39 (VPS39 subunit of HOPS complex)
- VPS41 (VPS41 subunit of HOPS complex)
- VPS51 (VPS51 subunit of GARP complex)
- VPS52 (VPS52 subunit of GARP complex)
- VPS53 (VPS53 subunit of GARP complex)
- VPS54 (VPS54 subunit of GARP complex)
- VPS8 (VPS8 subunit of CORVET complex)
- WASHC1 (WASH complex subunit 1)
- ZW10 (zw10 kinetochore protein)

Identifier: GO:0099023
Parent terms: is a protein-containing complex
Child terms with annotated genes: exocyst (17); GARP complex (5); COG complex (10); TRAPP complex (17); HOPS complex (12); CORVET complex (7); Dsl1/NZR complex (3)
